Organism: Rattus norvegicus
Source: Gene Ontology annotations
Aspect: biological process
Evidence codes: ISS sequence or structural similarity

Genes annotated directly (2):
- Fnta (farnesyltransferase, CAAX box, subunit alpha): involved in, ISS
- Fntb (farnesyltransferase, CAAX box, subunit beta): involved in, ISS

GO term: protein farnesylation
The covalent attachment of a farnesyl group to a protein.
Identifier: GO:0018343
Synonyms: protein amino acid farnesylation
Parent terms: is a protein prenylation
